Organism: Rattus norvegicus
Source: Reactome, Enrichment Map gene sets
Note: members projected from human orthologs

Genes (23):
- Tle2 (TLE family member 2, transcriptional corepressor)
- Pygo2 (pygopus family PHD finger 2)
- Cdc73 (cell division cycle 73)
- Ruvbl1 (RuvB-like AAA ATPase 1)
- Tcf7 (transcription factor 7)
- Hdac1 (histone deacetylase 1)
- Ep300 (EP300 lysine acetyltransferase)
- Leo1 (LEO1 component of Paf1/RNA polymerase II complex)
- Bcl9 (BCL9, transcription coactivator)
- Crebbp (CREB binding lysine acetyltransferase)
- Tcf7l1 (transcription factor 7 like 1)
- Pygo1 (pygopus family PHD finger 1)
- Bcl9l (BCL9 like)
- Tcf7l2 (transcription factor 7 like 2)
- Tert (telomerase reverse transcriptase)
- Tle3 (TLE family member 3, transcriptional corepressor)
- Kat5 (lysine acetyltransferase 5)
- Smarca4 (SWI/SNF related BAF chromatin remodeling complex subunit ATPase 4)
- Tle1 (TLE family member 1, transcriptional corepressor)
- Ctnnb1 (catenin beta 1)
- Tle4 (TLE family member 4, transcriptional corepressor)
- Trrap (transformation/transcription domain-associated protein)
- Lef1 (lymphoid enhancer binding factor 1)

Pathway: Formation of the beta-catenin:TCF transactivating complex
Identifier: 10185089
